KLF17 (KLF transcription factor 17)
Homo sapiens, ChEA3 tissue library, brain

Content: genes co-expressed with the factor in samples of this tissue

Co-expressed genes (300):
SHLD2P2, CNTLN, TRIM60P19, RP3-511B24.5, RP11-752G15.4, ACTL6A, RPL23AP81, CNOT9, MYBPC3, HMGB1, AP000654.5, PROM2, PABPC1P11, ANP32E, HSPE1-MOB4, AKR1B1P6, PCDHB11, CASP2, XDH, CTD-2311M21.2, RPL17P50, SF3B1, HTRA4, RP11-428G5.7, NUP107,
TCF23, PPP1R36, LYL1, LDHAL6CP, CEP152, RP11-307A17.2, CCDC200, SHISAL2A, SLAMF7, CSTF1, TMEM78, TUBBP10, GCSAML, TCAF2, PTPN7, FBXO48, NCMAP, CTC-498M16.3, KLF17P1, PTBP2, LINC02898, TMPRSS11B, CTD-2206N4.4, RP5-1000K24.2, SPACA7,
ANKRD10, TASL, GOLGA2P11, PDE6A, TNFRSF9, RHOH, CCL28, KRT17P5, TP53, TIMM23B, EIF1AD, MR1, SLC22A11, TM4SF20, PABPC1P3, RP11-274B21.2, TECRL, RP11-386I23.1, EGFEM1P, KIR3DX1, RDH16, GALR1, FGD2, RP1-76C18.1, GGT6,
RP1-217P22.2, TLCD2, AMD1P4, TNFSF14, MTPAP, ALPK1, POU5F1B, GLYATL1P2, GPR65, CEACAM6, IL12RB1, COLEC11, STMND1, TMEM209, AL137860.1, ADH4, RP11-153M7.3, LINC00933, HSD17B2, APOL1, TRA2A, ZNF286A, CASP14, KCNK10, TMEM236,
SLC47A1, HTN1, KPNA4, C6orf141, CFAP107, TOB1, CAPN8, CA6, MEIOC, PLA2G4D, CRX, HPSE, DRC7, CYP1A2, AC073551.1, CTCFL, TRIM73, ADGRE2, CLNK, TMEM74B, RP11-515E23.1, ASZ1, SPDYE8, KARS1P3, PCDHGA8,
TOR1AIP2, PKD1L2, ACSM2A, AC109829.2, LECT2, GSG1, ADGRF1, AICDA, TOGARAM2, LGSN, RP11-286N22.8, HCAR1, PODNL1, KCNE1, GPR4, AC006026.1, AC016142.1, AC104981.1, AL133335.1, RP1-296G17.3, OLA1P3, STK31, PROSER3, SEC14L6, ANGPT4,
ANKLE1, ZBTB8B, RPL9P32, EPHA1, NIBAN3, MEFV, AC005363.9, TMED4, IYD, THRAP3, AP002962.1, PSMG3, MLANA, SKA1, CPNE1, PIGR, PDCL3P5, POU5F2, EYA3, KCNA7, IQANK1, KRT17P7, PPP5D1P, CAPZA1, SEMA3A,
GOLGA2P5, FCRL2, RP11-10O17.1, AC066615.1, CHP1, RNF135, F2RL3, ASB4, FBXO42, RP11-526A4.1, RP4-635E18.9, MOGAT3, CASP10, DYNAP, C1orf56, XKR5, ACOXL, SPN, UGT2A1, HAMP, CELA3B, RP11-175P13.3, H1-8, TEX35, NPAP1P3,
USHBP1, NSUN6, C1orf167, MARCKSL1P2, ANAPC13, SLC22A25, AL365202.1, KCNJ14, PRDM7, ZNF969P, NSUN4, AC008810.1, AL135745.1, FMO5, OR4A14P, CD209, NPIPA7, CDKL1, SLC5A1, SLC35F5, IGSF21, NLRP12, HEATR4, EIF4E, HMGN1P10,
MOCOS, RP11-144O23.22, LDHC, CENPK, ARMCX1, KCNG4, POGLUT1, ZNF716, SUCLG2P4, HYAL4, PSMB5, RP4-781L3.1, KCNK6, MZB1, CTD-2568A17.1, C2CD4A, DNAJB7, ZNF486, SBNO1, LDHB, TIMELESS, CSNK1A1, MRPS17P1, AKR1B15, TMEM154,
CABP4, GP5, ANAPC5, ANKUB1, UEVLD, PTGIR, KLRK1, CLEC7A, TMPRSS11BNL, ATP6V0D2, IAH1, PSPN, SDR42E1, RP11-551L14.4, TMEM41A, RHEX, SH2D3A, PRRG4, CD84, HTN3, ADPGK, GABPB2, MDM2, MDM4, GTF2H2,
GSTO2, SLC5A5, RPL23AP94, ZNF114, IZUMO2, LAT2, TMEM138, PGBD4, SACK1F, RP11-16E23.4, C15orf40, MAPK1IP1L, RP11-739N20.3, ATP10B, SLFN12L, INSL6, PBOV1, CTSLP2, WTAP, NPIPA3, ACP1, NECTIN4, ACTR3C, FCRL1, RP11-490K7.4
